Organism: Gallus gallus
Source: Gene Ontology annotations
Aspect: biological process
Evidence codes: IBA biological aspect of ancestor; IEA electronic annotation

Genes annotated directly (4):
- BEND3 (BEN domain containing 3): involved in, IEA
- SIRT1 (sirtuin 1): involved in, IEA
- SIRT2 (sirtuin 2): involved in, IBA
- SMARCA5 (SWI/SNF related, matrix associated, actin dependent regulator of chromatin, subfamily a, member 5): involved in, IEA

GO term: rDNA heterochromatin formation
The formation of heterochromatin at ribosomal DNA, characterized by the modified histone H3K9me3.
Identifier: GO:0000183
Synonyms: rDNA heterochromatin assembly
Parent terms: is a facultative heterochromatin formation; part of nucleolar chromatin organization
